Sanguirana sanguinea: curated Gene Ontology annotations
Source: UniProt-GOA
Evidence codes: IDA direct assay

extracellular region (cellular component, GO:0005576)
- P86483 (Bombesin): located in, IDA PMID:19857598

positive regulation of muscle contraction (biological process, GO:0045933)
- P86483: involved in, IDA PMID:19857598
